Organism: Mus musculus
Source: Gene Ontology annotations
Aspect: molecular function
Evidence codes: IBA biological aspect of ancestor; IEA electronic annotation; IMP mutant phenotype; ISO sequence orthology

Genes annotated directly (3):
- Atg12 (autophagy related 12): contributes to, IBA
- Atg3 (autophagy related 3): enables, IMP PMID:20723759
- Atg5 (autophagy related 5): contributes to, IBA | enables, IEA; ISO

GO term: Atg8-family ligase activity
Catalysis of the covalent attachment of the ubiquitin-like protein Atg8 family modifier to phosphatidylethanolamine or phosphatidylserine on a membrane.
Identifier: GO:0019776
Synonyms: APG8 ligase activity; Atg8-like ligase activity
Parent terms: is a ubiquitin-like protein ligase activity
